# GRK5-IT1

Organism: Homo sapiens
Source: Enrichr library lncHUB lncRNA Co-Expression
Set type: genes whose expression correlates most with the named gene across public RNA-seq samples
Resource: https://amp.pharm.mssm.edu/lnchub/

Genes (100):
- SPATA31G1 (SPATA31 subfamily G member 1)
- SLC9C1 (solute carrier family 9 member C1)
- ATM (ATM serine/threonine kinase)
- GPR82 (G protein-coupled receptor 82)
- RC3H1 (ring finger and CCCH-type domains 1)
- WDR74 (WD repeat domain 74)
- VMP1 (vacuole membrane protein 1)
- LCOR (ligand dependent nuclear receptor corepressor)
- ATAD2B (ATPase family AAA domain containing 2B)
- ARL13A (ARF like GTPase 13A)
- NUFIP2 (nuclear FMR1 interacting protein 2)
- MYSM1 (Myb like, SWIRM and MPN domains 1)
- DGKH (diacylglycerol kinase eta)
- MAP3K2 (mitogen-activated protein kinase kinase kinase 2)
- ZBTB20 (zinc finger and BTB domain containing 20)
- N4BP2L2 (NEDD4 binding protein 2 like 2)
- UBN2 (ubinuclein 2)
- BRWD1 (bromodomain and WD repeat domain containing 1)
- VPS13C (vacuolar protein sorting 13 homolog C)
- GPR18 (G protein-coupled receptor 18)
- MBD5 (methyl-CpG binding domain protein 5)
- NHLRC2 (NHL repeat containing 2)
- ANKRD36B (ankyrin repeat domain 36B)
- CCDC144A (coiled-coil domain containing 144A)
- HAPSTR1 (HUWE1 associated protein modifying stress responses)
- POU5F2 (POU domain class 5, transcription factor 2)
- GPR52 (G protein-coupled receptor 52)
- FSIP2 (fibrous sheath interacting protein 2)
- ZNF207 (zinc finger protein 207)
- ZNF81 (zinc finger protein 81)
- TAS2R13 (taste 2 receptor member 13)
- DDHD1 (DDHD domain containing 1)
- GLIPR1L1 (GLIPR1 like 1)
- TNRC6B (trinucleotide repeat containing adaptor 6B)
- PUS7L (pseudouridine synthase 7 like)
- ANKAR (ankyrin and armadillo repeat containing)
- TAS2R46 (taste 2 receptor member 46)
- OCLM
- EBLN2 (endogenous Bornavirus like nucleoprotein 2)
- TAS2R43 (taste 2 receptor member 43)
- KCNRG (potassium channel regulator)
- SHPRH (SNF2 histone linker PHD RING helicase)
- USF3 (upstream transcription factor family member 3)
- SPDYE1 (speedy/RINGO cell cycle regulator family member E1)
- ERCC6L2 (ERCC excision repair 6 like 2)
- INO80D (INO80 complex subunit D)
- SMG1 (SMG1 nonsense mediated mRNA decay associated PI3K related kinase)
- PRSS48 (serine protease 48)
- TRIM13 (tripartite motif containing 13)
- ZNF484 (zinc finger protein 484)
- HYCC2 (hyccin PI4KA lipid kinase complex subunit 2)
- TAS2R20 (taste 2 receptor member 20)
- VPS13A (vacuolar protein sorting 13 homolog A)
- ADAM20 (ADAM metallopeptidase domain 20)
- ANKRD36 (ankyrin repeat domain 36)
- ZNF808 (zinc finger protein 808)
- SLC30A7 (solute carrier family 30 member 7)
- PTAR1 (protein prenyltransferase alpha subunit repeat containing 1)
- TYW5 (tRNA-yW synthesizing protein 5)
- TAS2R50 (taste 2 receptor member 50)
- ANKRD61 (ankyrin repeat domain 61)
- ZBTB37 (zinc finger and BTB domain containing 37)
- ZNF460 (zinc finger protein 460)
- NKTR (natural killer cell triggering receptor)
- C11orf65 (chromosome 11 open reading frame 65)
- TAS2R4 (taste 2 receptor member 4)
- ZNF518A (zinc finger protein 518A)
- SUMO4 (small ubiquitin like modifier 4)
- CD200R1L (CD200 receptor 1 like)
- ANKRD36C (ankyrin repeat domain 36C)
- TAS2R3 (taste 2 receptor member 3)
- ZNF852 (zinc finger protein 852)
- TAS2R30 (taste 2 receptor member 30)
- USP45 (ubiquitin specific peptidase 45)
- KMT2C (lysine methyltransferase 2C)
- INTS6 (integrator complex subunit 6)
- RICTOR (RPTOR independent companion of MTOR complex 2)
- PBOV1 (prostate and breast cancer overexpressed 1)
- TAS2R31 (taste 2 receptor member 31)
- CHD9 (chromodomain helicase DNA binding protein 9)
- PLEKHA3 (pleckstrin homology domain containing A3)
- GDAP2 (ganglioside induced differentiation associated protein 2)
- SUGT1 (SGT1 assembly cochaperone of MIS12 kinetochore complex)
- PHC3 (polyhomeotic homolog 3)
- NFAT5 (nuclear factor of activated T cells 5)
- GCNT7 (glucosaminyl (N-acetyl) transferase family member 7)
- SPDYE16 (speedy/RINGO cell cycle regulator family member E16)
- VPS13B (vacuolar protein sorting 13 homolog B)
- BRWD3 (bromodomain and WD repeat domain containing 3)
- XRN1 (5'-3' exoribonuclease 1)
- LPP (LIM domain containing preferred translocation partner in lipoma)
- DNAJB14 (DnaJ heat shock protein family (Hsp40) member B14)
- ZNF451 (zinc finger protein 451)
- NEBL (nebulette)
- AGO3 (argonaute RISC catalytic component 3)
- HELZ (helicase with zinc finger)
- SPMIP2 (sperm microtubule inner protein 2)
- SPDYE5 (speedy/RINGO cell cycle regulator family member E5)
- TAS2R19 (taste 2 receptor member 19)
- BIRC6 (baculoviral IAP repeat containing 6)
